Set: SMAD7
Species: Homo sapiens
Database: Enrichr library Enrichr Submissions TF-Gene Coocurrence
Set type: genes that most often occur with a transcription factor in gene lists submitted by users
Resource: http://amp.pharm.mssm.edu/Enrichr

Genes (299):
KLF10, SOX9, PPP1R15A, GSN, TNS1, CXCL10, DNPEP, ZFP36L2, ADRB2, ZMIZ1, MT2A, SMAD3, FSCN1, SMAD6, PER1, RHOB, CD9, SIK1, MAF, SULF2, NFKBIA, BCL3, COLEC11, MLF2, CPEB4,
PDPK1, ANXA2, JAG1, HIF1A, AHNAK, FOSL1, PLK2, DPYSL2, CXXC5, CDK6, DDR2, TGM2, CEMIP2, FYN, GADD45B, SLC2A3, TRAF3, MAFB, WSB1, DDIT3, DLC1, ADAM19, PLPP3, GADD45G, F3,
CYP1B1, KLF13, INHBA, TGFB2, SERPINE1, NR3C1, AKAP12, KLF2, NR4A2, ZFP36, COL5A1, HMOX1, PMEPA1, NAV2, NCOA3, TGFBR3, SPHK1, ZFHX3, RARA, FOXP1, MYC, ERRFI1, TPM1, ICAM1, MYH9,
NR4A1, PDGFA, EPAS1, GSE1, HES1, SPARC, ATP1B1, SPRY2, ID3, CXCR4, ARID5B, PDGFB, TSC22D1, PRDM1, GDF15, SPSB1, NUAK1, CCL2, KLF5, IRF1, CTDSP2, KLF6, ENC1, TBX3, FOSL2,
SPRY1, CXCL12, CDKN1B, IER2, NFKBIZ, NOTCH1, PIK3R1, ATXN1, NFIL3, TAGLN, UPP1, S1PR1, CAV1, PKN1, DHRS3, IGFBP3, PTGS2, TNFRSF12A, ARRDC3, DUSP6, SPRED2, DUSP5, EZR, BAMBI, HOOK1,
ANXA1, LFNG, CCN2, IRF2BPL, ATF3, IRS2, POLR1G, CRIM1, JUND, ITGA6, MAFF, SDC4, SOCS2, ADM, GEM, PRSS23, PDE4B, TSC22D3, HBEGF, BCL2, MXI1, KLF4, CADM1, GADD45A, PRNP,
BCL6, LPAR1, ETV5, SOCS3, CCND2, SLC20A1, LRIG1, AMOTL2, TNS3, EFNA2, FOSB, MCL1, SLC6A6, GJA1, RGS16, S100A4, SERPINB8, FOXO3, AHR, ZEB2, HOOK2, PMAIP1, ACTN1, HSPB1, SKIL,
TRIB1, NFKB1, CD44, JUNB, TOB1, B3GNT2, IGF1R, KLF9, PTGER4, NRP1, PIM1, SMIM29, INSIG1, RORA, NDRG1, ID1, FZD7, DDIT4, CEBPD, TNFAIP3, FOS, PXDN, PLAU, EMP1, RUNX1,
JARID2, IER3, FLNB, PTP4A3, CDC42EP3, FN1, MAP3K8, CSRNP1, IL6ST, TCF7L2, SOX4, FHL2, NEDD9, TIPARP, SLC38A2, ID2, SPRY4, DUSP4, VSIG2, EDN1, DUSP10, S100A10, ITGA5, ARL4C, NRP2,
FOXO1, TGFBR2, JUN, SPP1, ADAMTS1, NRIP1, PRG2, CITED2, BTG1, BACH2, TXNIP, STAT3, ITM2C, SGK1, ZFP36L1, TGIF1, CELSR1, COL1A1, HHAT, BASP1, VEGFA, CEBPB, ETS2, TIMP3, NCOR2,
TCF4, IER5, EFNB2, NUPR1, LITAF, BHLHE40, RGS2, COL4A1, MEF2C, THBS1, EGR1, CCND1, TINAGL1, LMNA, PFKFB3, VCAN, CDKN1A, PHLDA1, NOTCH2, ETS1, LIF, IGFBP4, LGALS3, EPHA2, VCL,
ABCA1, SLC2A1, AURKB, TGFB1, F2R, EGR2, FGFR1, CCN1, TGFBI, EGR3, SLC7A5, RND3, TNC, CSF1, PLAUR, IRF2BP2, DUSP1, BCL2L11, BTG2, MRTFA, LDLR, VIM, STAT1, SERPINE2
